Set: MP:0000242 impaired fertilization
Species: Mus musculus
Database: Enrichr library MGI Mammalian Phenotype 2017
Set type: genes associated with a phenotype

Genes (54):
Smcp, Glra1, Cstf2t, Ros1, Adcy3, Glrb, Pip5k1a, Fkbp4, Gopc, Ppp3cc, Usp2, Trpv6, Kcnu1, Catsper1, Ccnyl1, Prkaca, Ambp, Taldo1, Gpx4, Ephb6, Prnd, Cd9, Nectin2, Fetub, Pcsk4,
Cftr, Inpp5b, Ace, Clgn, Ndc1, Cplx1, Grid2, Osbp2, Acrbp, Tgm4, Npc1, Ldhc, Spam1, Ptx3, Pabpc1l, Prss21, Atp1a4, Arhgdia, Calr3, Ptger2, Ptgs2, Izumo1r, Prnp, Pla2g3, Brwd1,
Hexb, Adad1, Pip5k1b, Esr1
